Set: neuromuscular synaptic transmission (GO:0007274)
Species: Caenorhabditis elegans
Database: WormEnrichr library Coexpression Predicted GO Biological Process 2018
Set type: genes predicted for the term from their co-expression with genes already linked to it

Genes (200):
rimb-1 unc-104 jnk-1 ubc-17 mgl-3 mec-17 dop-3 tyra-2 glc-3 kcc-2 lgc-57 lite-1 egl-36 pde-3 cka-2 unc-47 irk-1 camt-1 egl-47 unc-80 egl-21 nca-2 glr-1 flp-1 cwp-5
snet-1 unc-41 pdfr-1 grk-2 madd-4 mec-4 snn-1 lgc-30 cdka-1 cdk-14 unc-86 dyn-1 sta-1 unc-79 lgc-56 ckr-2 unc-14 unc-77 trp-2 dop-5 lgc-38 npr-16 nmr-1 dgk-1 pde-4
unc-25 flp-9 unc-103 lad-2 mec-3 lgc-39 twk-17 cab-1 lgc-46 slo-1 cdkl-1 gbb-2 avr-14 rgs-3 lron-14 tom-1 clip-1 snt-4 M03C11.1 unc-16 sol-1 snt-7 unc-9 B0198.3 ncx-4
pde-1 unc-10 acy-1 daf-5 tpa-1 gar-2 scd-2 rbf-1 sad-1 acr-19 qui-1 unc-2 rab-3 sbt-1 dop-1 gbb-1 aex-3 gpa-7 kin-1 gcy-18 unc-17 zfh-2 cho-1 ccb-1 gcy-8
twnk-1 abts-3 lgc-41 lgc-4 frm-3 unc-36 mec-9 egl-2 ceh-24 unc-4 flp-12 trk-1 amt-3 glr-3 cal-4 acr-2 tbc-8 nlp-14 syd-1 mec-7 gnrr-4 hif-1 tag-180 gpa-2 F54C9.7
mec-1 mec-18 twk-29 gar-1 unc-73 sng-1 zag-1 tig-2 npr-3 ptp-3 aex-6 jph-1 ptl-1 ckk-1 slo-2 tbc-16 pag-3 ser-2 kvs-1 npr-18 snt-3 cfi-1 F10E7.9 cpna-5 unc-8
egl-8 cmk-1 daf-37 twk-43 gcy-32 tyra-3 che-12 snt-1 tbc-18 cpna-4 unc-7 glr-5 acy-2 olrn-1 unc-64 eat-4 acr-12 mod-1 ubc-21 unc-43 ser-7 inpp-1 cha-1 trp-1 cat-1
twk-39 lgc-58 ida-1 mgl-2 syg-1 tax-6 kcnl-2 dop-2 gpcp-1 F21D12.3 ceh-17 lim-4 plc-1 unc-13 npr-27 rga-6 klu-1 unc-58 sulp-1 unc-31 mapk-15 marc-5 K09E9.4 bug-1 unc-18
